# ZNF43 (zinc finger protein 43)

Organism: Homo sapiens
Source: ChEA3 tissue library, osteoblast
Content: genes co-expressed with the factor in samples of this tissue

Co-expressed genes (300):
LCORL, CNTLN, NPAT, STAG2, ZNF254, ZNF680, MOB1A, ZNF100, TBC1D31, GTPBP10, CEP57, MMS22L, LIN54, IPO5P1, PDS5B, PTBP2, BARD1, ZNF85, MRPS30, AFG2A, CDKAL1, ZNF250, CTDSPL2, SMU1, ZNF788P,
VMA21, MATR3, NUDT3, DPH6, GCFC2, MTAP, AKR7L, SP4, CNTRL, ZNF876P, ARL5A, MPHOSPH9, OXNAD1, GLRX5, MTPAP, SCLT1, NEK4, H2BC17, USP37, RIF1, RNF138, ZNF625, CEP295, PRKDC, SFMBT1,
FCGR2A, ATAD5, PHF3, IRAK1BP1, H2BC14, MSH6, PCM1, RP11-709A23.2, H2AC16, RNF168, SLF1, PRELID2, ZNF595, APPL1, RP4-597J3.1, PIK3CG, H3C2, NUP43, FANCM, DCLRE1C, H3C11, H3C1, AGO1, ZNF675, H4C11,
RNF2, NUP54, H3C3, GALK2, ZGRF1, AP004289.1, ACVR2B, RPS15AP6, ZNF586, SPATA7, NUP155, ZRANB3, H4C1, H2AC8, SLC2A3P4, ZNF543, PPP1R26P1, EID3, GAS2L3, ZNF141, CCDC18, PHIP, KIAA1143, EML6, RP11-705C15.2,
FSD1L, BMP2KL, PHF14, TAS2R18P, USP3, AP002962.1, MAPK9, CEP162, H3C13, LCLAT1, FAM204A, RP11-123C21.3, H2AC12, ZNF519, RP11-8L18.2, VAPA, SET, ZNF480, ALMS1, RP11-2H8.4, XRCC2, CTD-2540L5.9, PSPC1, UBE3D, TMEM33,
LIN7C, CASP8AP2, HSPBAP1, H2AC14, PRDM5, SENP1, DNAH14, FAM111B, USP1, ZNF121, H2AC13, MRE11, H2AC17, RFC1, SYAP1, ZNF782, BRCA2, CASP6, RP11-33B1.1, H4C3, H2AC11, PCGF6, DCP2, RP11-123C21.2, ZBTB35,
KLF4P1, NUP133, RAD54L2, FANCC, ERBIN, SRFBP1, UGT1A1, CENPP, POU2F1, MIS18BP1, H3C10, ANGEL2, TMEM65, H2BC7, TOPBP1, CLPS, NUCKS1, RSBN1L, PALS2, RP11-697N18.1, KAT7, SP3, CEP70, GPR137C, TRDMT1,
C6orf163, VN1R53P, SMAD5, SPCS1, RPL32P9, HAUS2, H3C12, TRMT5, H1-3, SRBD1, SKP2, TADA2A, SLC25A40, FOXP1, BRIX1, H3C7, RP11-768G7.1, CEP57L1, H2BC3, FANCL, NECAB1, ZNRF2, N4BP2, CBX5, ACSM5,
H4C6, CDK4P1, RPL39P26, C4orf46, MPPED2, CTSV, CWF19L2, PARD3, HNRNPF, EIF2A, MRRF, PPEF2, CTC-527H23.1, ICA1L, NRSN1, SANBR, PLLP, RP11-124L9.1, MEGF11, CCDC171, ZNF138, ZNF557, RP11-507M3.1, EIF1AD, RP11-160A9.3,
H1-4, PAFAH1B2, MKRN5P, TFF2, RP11-270F18.2, MTIF2, AQR, FHIP1A, NUDT21, RP11-170N16.2, STXBP4, ANKAR, PRPF40A, DEK, HSPA14, RP1-27O5.3, CTC-422A18.1, ALKBH3, EFCAB5, TIAM2, CCDC138, RBM15, CTD-2384B9.1, TNPO1P1, MCM8,
COX6CP14, EVI2A, ZNF484, NEIL3, WDHD1, COX18, RBM3, RAB8B, DBF4, GUSBP1, RP11-453N18.1, NUDT6, RP11-106E7.1, WARS2, ACAP1, SPATA6L, UCHL5, ZNF195, ANKRD30BL, SUMO2P8, RP11-578F21.1, H2BC13, GSC, SLC22A25, BMP5,
ANKRD28, PLSCR2, ARHGEF26, AC019070.1, PRPS2, PALB2, SLCO4C1, RO60, H2AC21, KDM6A, ZNF652, GAPDHP54, EIF2S3, RP11-1415C14.4, ANGPTL3, PSMD10P1, FAM133B, LSR, RALGAPA1P1, LHFPL5, NIP7P3, POLA1, LRRC58, H1-5, ZNF426
